# PMC7884295-iovs-62-2-13 s001.xlsx-Table S4 AR-Gene AR

Organism: Homo sapiens
Source: Enrichr library Rummagene transcription factors
Set type: gene sets mined from supplementary tables of open-access papers
Resource: https://rummagene.com/

Genes (26):
CNGB1, MAK, RLBP1, PDE6B, KLHL7, FAM161A, RBP4, HGSNAT, CNGA1, RDH12, TULP1, RPE65, PCARE, SPATA7, CRB1, CEP290, MERTK, IQCB1, CERKL, CDHR1, RP1, IFT140, USH2A, POMGNT1, IMPG2,
PDE6A

Study: PMC7884295
